Organism: Homo sapiens
Source: DSigDB
Evidence: PubChem bioassay activity

Targets (1):
- RGS4 (regulator of G protein signaling 4): Potency 21.1923 uM

Compound: Clupanodonic acid
